Huntingtin (HTT)
Therapeutic Target Database, clinical trial target

Gene: HTT
Synonyms: IT15; Huntington disease protein; HD protein; HD
Function: May play a role in microtubule-mediated transport or vesicle function.

Drugs by highest clinical status
Phase 3: Tominersen
Phase 1/2: AMT-130
